Gene list: HLE LIVER
Species: Homo sapiens
Database: Enrichr library Cancer Cell Line Encyclopedia
Set type: genes highly expressed in a cancer cell line relative to other lines
Resource: https://portals.broadinstitute.org/ccle/home

Genes (147):
- PAX2 (paired box 2)
- PCDHA3 (protocadherin alpha 3)
- KLF17 (KLF transcription factor 17)
- WDR17 (WD repeat domain 17)
- C1QTNF12 (C1q and TNF related 12)
- RBM20 (RNA binding motif protein 20)
- GAGE1 (G antigen 1)
- IGLON5 (IgLON family member 5)
- AKNAD1 (AKNA domain containing 1)
- GARIN6 (golgi associated RAB2 interactor family member 6)
- DMRTA1 (DMRT like family A1)
- ATG10 (autophagy related 10)
- PABPC5 (poly(A) binding protein cytoplasmic 5)
- FAM133A (family with sequence similarity 133 member A)
- LOC100268168
- LOC100652798
- SLCO4C1 (solute carrier organic anion transporter family member 4C1)
- RSPRY1 (ring finger and SPRY domain containing 1)
- LVRN (laeverin)
- KIRREL3 (kirre like nephrin family adhesion molecule 3)
- SPEF1 (sperm flagellar and cilia associated 1)
- FAM170A (family with sequence similarity 170 member A)
- LINC00189 (long independently transcribed non-coding RNA 189)
- LOC100505498 (uncharacterized LOC100505498)
- MAGI1-IT1 (MAGI1 intronic transcript 1)
- PCDHB13 (protocadherin beta 13)
- LINC00470 (long independently transcribed non-coding RNA 470)
- LOC221122
- LOC100505811
- LOC100507570
- PCDHB3 (protocadherin beta 3)
- ART1 (ADP-ribosyltransferase 1)
- ENPP7 (ectonucleotide pyrophosphatase/phosphodiesterase 7)
- BMP5 (bone morphogenetic protein 5)
- LILRA4 (leukocyte immunoglobulin like receptor A4)
- MDGA1 (MAM domain containing glycosylphosphatidylinositol anchor 1)
- MYADML2 (myeloid associated differentiation marker like 2)
- WNT5B (Wnt family member 5B)
- SPATC1 (spermatogenesis and centriole associated 1)
- SPATA4 (spermatogenesis associated 4)
- CFAP100 (cilia and flagella associated protein 100)
- VSX1 (visual system homeobox 1)
- LOC100505862
- FAM53A (family with sequence similarity 53 member A)
- ERC1 (ELKS/RAB6-interacting/CAST family member 1)
- CPED1 (cadherin like and PC-esterase domain containing 1)
- FGG (fibrinogen gamma chain)
- EFHB (EF-hand domain family member B)
- POU3F4 (POU class 3 homeobox 4)
- LOC100506272
- LOC100507563
- LOC100144602
- DSPP (dentin sialophosphoprotein)
- LOC100505659
- H1-1 (H1.1 linker histone, cluster member)
- ERBIN (erbb2 interacting protein)
- PRPS1L1 (phosphoribosyl pyrophosphate synthetase 1 like 1)
- SLC4A7 (solute carrier family 4 member 7)
- SUN3 (Sad1 and UNC84 domain containing 3)
- TAC4 (tachykinin precursor 4)
- SERPINB7 (serpin family B member 7)
- TMC1 (transmembrane channel like 1)
- FGB (fibrinogen beta chain)
- LOC100631378
- COL21A1 (collagen type XXI alpha 1 chain)
- C8orf48 (chromosome 8 open reading frame 48)
- CSDC2 (cold shock domain containing C2)
- BANF2 (BANF family member 2)
- HOXC8 (homeobox C8)
- NR5A1 (nuclear receptor subfamily 5 group A member 1)
- ZNF766 (zinc finger protein 766)
- ANGPTL4 (angiopoietin like 4)
- XIRP2 (xin actin binding repeat containing 2)
- NPFFR2 (neuropeptide FF receptor 2)
- RERG (RAS like estrogen regulated growth inhibitor)
- MGARP (mitochondria localized glutamic acid rich protein)
- RAD21L1 (RAD21 cohesin complex component like 1)
- LOC100652965
- SNORD8 (small nucleolar RNA, C/D box 8)
- FGF1 (fibroblast growth factor 1)
- SFTA1P (surfactant associated 1, lncRNA)
- CCDC198 (coiled-coil domain containing 198)
- LOC100505562
- PDHA2 (pyruvate dehydrogenase E1 subunit alpha 2)
- FAM238C (family with sequence similarity 238 member C)
- OR51B5 (olfactory receptor family 51 subfamily B member 5)
- SYT16 (synaptotagmin 16)
- PCDHA6 (protocadherin alpha 6)
- FATE1 (fetal and adult testis expressed 1)
- ZNF624 (zinc finger protein 624)
- KLHL4 (kelch like family member 4)
- NEXN-AS1 (NEXN antisense RNA 1)
- GALNT9 (polypeptide N-acetylgalactosaminyltransferase 9)
- CCDC185 (coiled-coil domain containing 185)
- FLJ45513 (uncharacterized LOC729220)
- SLC16A11 (solute carrier family 16 member 11)
- IL31RA (interleukin 31 receptor A)
- MT3 (metallothionein 3)
- PSMA8 (proteasome 20S subunit alpha 8)
- CAPS2 (calcyphosine 2)
- CIMAP3 (ciliary microtubule associated protein 3)
- KAAG1 (kidney associated DCDC2 antisense RNA 1)
- ALKBH8 (alkB homolog 8, tRNA methyltransferase)
- VRTN (vertebrae development associated)
- PDCL2 (phosducin like 2)
- ADIG (adipogenin)
- SCT (secretin)
- TCF21 (transcription factor 21)
- COX7B2 (cytochrome c oxidase subunit 7B2)
- TEKT1 (tektin 1)
- ASB5 (ankyrin repeat and SOCS box containing 5)
- ELMOD1 (ELMO domain containing 1)
- PXDNL (peroxidasin like)
- ARHGAP28 (Rho GTPase activating protein 28)
- WDR45B (WD repeat domain 45B)
- TAFA2 (TAFA chemokine like family member 2)
- BTG4 (BTG anti-proliferation factor 4)
- GARIN4 (golgi associated RAB2 interactor family member 4)
- DCAF4L2 (DDB1 and CUL4 associated factor 4 like 2)
- SLITRK2 (SLIT and NTRK like family member 2)
- LOC340107
- CCNB3 (cyclin B3)
- FILIP1 (filamin A interacting protein 1)
- ZBED11 (zinc finger BED-type containing 11)
- DDX53 (DEAD-box helicase 53)
- FBXL21P (F-box and leucine rich repeat protein 21, pseudogene)
- TTTY5 (testis expressed transcript, Y-linked 5)
- LOC100506769
- LOC100506120
- LOC100506553
- WNT2B (Wnt family member 2B)
- PADI2 (peptidyl arginine deiminase 2)
- LAMA3 (laminin subunit alpha 3)
- TP53TG5 (TP53 target 5)
- OR51B4 (olfactory receptor family 51 subfamily B member 4)
- USP26 (ubiquitin specific peptidase 26)
- LOC339975 (uncharacterized LOC339975)
- RNF17 (ring finger protein 17)
- TTC23L (tetratricopeptide repeat domain 23 like)
- PPP4R3C (protein phosphatase 4 regulatory subunit 3C)
- FN3KRP (fructosamine 3 kinase related protein)
- FSTL5 (follistatin like 5)
- GOT1L1 (glutamic-oxaloacetic transaminase 1 like 1)
- ZNF385D (zinc finger protein 385D)
- SPAG8 (sperm associated antigen 8)
- SEMA3E (semaphorin 3E)
- ALX1 (ALX homeobox 1)
